microRNA set: Spsb4
Species: Mus musculus
Database: miEAA, miRTarBase mature

microRNAs (10):
mmu-miR-15b-5p, mmu-miR-15a-5p, mmu-miR-1907, mmu-miR-24-3p, mmu-miR-322-5p, mmu-miR-1906, mmu-miR-497a-5p, mmu-miR-195a-5p, mmu-miR-16-5p, mmu-miR-543-3p
